Organism: Homo sapiens
Source: GenCC gene-disease validity submissions

Genes (1):
- RPS24 (ribosomal protein S24): strong (autosomal dominant, Labcorp Genetics (formerly Invitae)) PMID:17186470 PMID:20960466; definitive (autosomal dominant, Laboratory for Molecular Medicine); strong (autosomal dominant, PanelApp Australia) PMID:17186470 PMID:23812780

Disease: Diamond-Blackfan anemia 3
Identifier: MONDO:0012529
